Organism: Mus musculus
Source: miEAA, GO Annotations indirect mature

microRNAs (1):
mmu-miR-541-5p

microRNA set: spermidine catabolic process (GO:0046203)
